Disease: Hematemesis
Species: Rattus norvegicus
Database: Rat Genome Database disease ontology annotations
Description: Vomiting of blood that is either fresh bright red, or older 'coffee-ground' in character. It generally indicates bleeding of the UPPER GASTROINTESTINAL TRACT.
Identifier: DOID:9004963
Synonyms: Hematemeses
Parent terms: is a Vomiting; is a Gastrointestinal Hemorrhage
Evidence codes: ISO sequence orthology

Genes annotated directly (2):
- Trpm4 (transient receptor potential cation channel, subfamily M, member 4): ISO from ClinVar PMID:21887725
- Vwf (von Willebrand factor): ISO from ClinVar PMID:25741868
